Organism: Rattus norvegicus
Source: Alliance of Genome Resources disease annotations
Evidence codes: IEA electronic annotation

Associated genes (1):
- Ankh (ANKH inorganic pyrophosphate transport regulator): implicated via orthology, IEA based on ANKH (Hsa)

Disease: chondrocalcinosis
An arthritis that has material basis in the accumulation of salt crystals located in joint.
Identifier: DOID:1156
Synonyms: Calcium Pyrophosphate Deposition Disease; Calcium Pyrophosphate Dihydrate Deposition; chondrocalcinoses; pseudogout
Parent terms: is a arthritis; is a Crystal Arthropathies
